GO term: UFM1 activating enzyme activity
Species: Canis lupus familiaris
Database: Gene Ontology annotations
Description: Catalysis of the activation of the small ubiquitin-related modifier UFM1, through the formation of an ATP-dependent high-energy thiolester bond.
Identifier: GO:0071566
Parent terms: is a ubiquitin-like modifier activating enzyme activity
Aspect: molecular function
Evidence codes: IBA biological aspect of ancestor; IEA electronic annotation

Genes annotated directly (1):
- UBA5 (ubiquitin like modifier activating enzyme 5): enables, IBA; IEA
